Organism: Homo sapiens
Source: miEAA, GO Annotations indirect mature

microRNAs (138):
- hsa-miR-1-3p
- hsa-miR-106a-5p
- hsa-miR-106b-5p
- hsa-miR-122-5p
- hsa-miR-1224-3p
- hsa-miR-1266-3p
- hsa-miR-1277-5p
- hsa-miR-128-1-5p
- hsa-miR-128-2-5p
- hsa-miR-1304-3p
- hsa-miR-130a-3p
- hsa-miR-130b-3p
- hsa-miR-150-5p
- hsa-miR-16-5p
- hsa-miR-17-3p
- hsa-miR-17-5p
- hsa-miR-1827
- hsa-miR-186-3p
- hsa-miR-190a-3p
- hsa-miR-205-3p
- hsa-miR-20a-5p
- hsa-miR-20b-5p
- hsa-miR-212-5p
- hsa-miR-214-5p
- hsa-miR-22-3p
- hsa-miR-223-5p
- hsa-miR-24-3p
- hsa-miR-2861
- hsa-miR-301a-3p
- hsa-miR-301b-3p
- hsa-miR-302a-3p
- hsa-miR-302b-3p
- hsa-miR-302c-3p
- hsa-miR-302d-3p
- hsa-miR-302e
- hsa-miR-3116
- hsa-miR-3130-3p
- hsa-miR-3135b
- hsa-miR-3178
- hsa-miR-329-3p
- hsa-miR-362-3p
- hsa-miR-3652
- hsa-miR-3666
- hsa-miR-367-5p
- hsa-miR-372-3p
- hsa-miR-373-3p
- hsa-miR-3929
- hsa-miR-3941
- hsa-miR-410-3p
- hsa-miR-4252
- hsa-miR-4284
- hsa-miR-4295
- hsa-miR-4297
- hsa-miR-4423-5p
- hsa-miR-4430
- hsa-miR-4466
- hsa-miR-4478
- hsa-miR-4495
- hsa-miR-4505
- hsa-miR-454-3p
- hsa-miR-455-3p
- hsa-miR-466
- hsa-miR-4672
- hsa-miR-4722-5p
- hsa-miR-4731-5p
- hsa-miR-4757-5p
- hsa-miR-4763-5p
- hsa-miR-4768-5p
- hsa-miR-4787-5p
- hsa-miR-483-3p
- hsa-miR-485-5p
- hsa-miR-495-3p
- hsa-miR-5011-5p
- hsa-miR-504-3p
- hsa-miR-5089-5p
- hsa-miR-511-3p
- hsa-miR-512-3p
- hsa-miR-5186
- hsa-miR-519d-3p
- hsa-miR-520a-3p
- hsa-miR-520b-3p
- hsa-miR-520c-3p
- hsa-miR-520d-3p
- hsa-miR-520e-3p
- hsa-miR-520g-3p
- hsa-miR-520h
- hsa-miR-526b-3p
- hsa-miR-548ae-3p
- hsa-miR-548ah-3p
- hsa-miR-548aj-3p
- hsa-miR-548am-3p
- hsa-miR-548aq-3p
- hsa-miR-548j-3p
- hsa-miR-548q
- hsa-miR-548x-3p
- hsa-miR-5581-5p
- hsa-miR-5588-3p
- hsa-miR-5589-5p
- hsa-miR-5684
- hsa-miR-5688
- hsa-miR-5690
- hsa-miR-5787
- hsa-miR-603
- hsa-miR-618
- hsa-miR-619-5p
- hsa-miR-640
- hsa-miR-6499-5p
- hsa-miR-6501-5p
- hsa-miR-6506-5p
- hsa-miR-6514-3p
- hsa-miR-661
- hsa-miR-665
- hsa-miR-6744-3p
- hsa-miR-6746-5p
- hsa-miR-6747-3p
- hsa-miR-675-5p
- hsa-miR-6771-5p
- hsa-miR-6778-3p
- hsa-miR-6781-5p
- hsa-miR-6790-3p
- hsa-miR-6808-5p
- hsa-miR-6811-3p
- hsa-miR-6813-3p
- hsa-miR-6821-3p
- hsa-miR-6833-3p
- hsa-miR-6847-3p
- hsa-miR-6873-3p
- hsa-miR-6878-3p
- hsa-miR-6884-5p
- hsa-miR-6893-5p
- hsa-miR-6894-3p
- hsa-miR-744-3p
- hsa-miR-7977
- hsa-miR-8485
- hsa-miR-93-5p
- hsa-miR-939-3p
- hsa-miR-940
- hsa-miR-942-5p

microRNA set: positive regulation of eosinophil degranulation (GO:0043311)
